hereditary ataxia
Mus musculus, Rat Genome Database disease ontology annotations

A neurodegenerative disease that is characterized by slowly progressive incoordination of gait and often associated with poor coordination of hands, speech, and eye movements.

Identifier: DOID:0050951
Synonyms: hereditary ataxias
Parent terms: is a neurodegenerative disease; is a Ataxia
Child terms with annotated genes: cerebellar ataxia (250); spastic ataxia (58); X-linked hereditary ataxia (7); autosomal dominant sensory ataxia 1 (1); INTELLECTUAL DEVELOPMENTAL DISORDER WITH POOR GROWTH AND WITH OR WITHOUT SEIZURES OR ATAXIA (1); episodic ataxia (23)
Evidence codes: IAGP association of genotype and phenotype; ISO sequence orthology

Genes annotated directly (20):
- Adcy5 (adenylate cyclase 5): ISO from ClinVar PMID:28492532
- Atp1a3 (ATPase, Na+/K+ transporting, alpha 3 polypeptide): ISO from ClinVar PMID:28492532
- Col4a2 (collagen, type IV, alpha 2): ISO from ClinVar PMID:28492532
- Eya1 (EYA transcriptional coactivator and phosphatase 1): ISO from ClinVar PMID:17576681
- Hexa (hexosaminidase A): ISO from ClinVar PMID:12108829
- Kcna1 (potassium voltage-gated channel, shaker-related subfamily, member 1): ISO from ClinVar PMID:26467025
- Kcnc3 (potassium voltage gated channel, Shaw-related subfamily, member 3): ISO from ClinVar PMID:16501573
- Kcnj11 (potassium inwardly rectifying channel, subfamily J, member 11): ISO from ClinVar PMID:25741868
- Kif1a (kinesin family member 1A): ISO from ClinVar PMID:25741868
- L1cam (L1 cell adhesion molecule): ISO from ClinVar PMID:10797421
- Mfn2 (mitofusin 2): ISO from ClinVar PMID:25741868
- Pnpt1 (polyribonucleotide nucleotidyltransferase 1): ISO from ClinVar PMID:17576681
- Polr3a (polymerase (RNA) III (DNA directed) polypeptide A): ISO from ClinVar PMID:21855841
- Prkcg (protein kinase C, gamma): ISO from ClinVar PMID:25741868
- Rnf170 (ring finger protein 170): IAGP from MouseDO
- Scn8a (sodium channel, voltage-gated, type VIII, alpha): ISO from ClinVar PMID:25741868
- Scyl1 (SCY1-like 1 (S. cerevisiae)): IAGP from MouseDO
- Syne1 (spectrin repeat containing, nuclear envelope 1): ISO from ClinVar PMID:25741868
- Ttbk2 (tau tubulin kinase 2): ISO from ClinVar PMID:28492532
- Wfs1 (wolframin ER transmembrane glycoprotein): ISO from ClinVar PMID:19292454

Genes annotated directly: ISO from ClinVar (19):
- Abcd1 (ATP-binding cassette, sub-family D member 1)
- Asxl3 (ASXL transcriptional regulator 3)
- Camta1 (calmodulin binding transcription activator 1)
- Cic (capicua transcriptional repressor)
- Clcn2 (chloride channel, voltage-sensitive 2)
- Depdc5 (DEP domain containing 5)
- Dhx30 (DExH-box helicase 30)
- Gfpt1 (glutamine fructose-6-phosphate transaminase 1)
- Hmbs (hydroxymethylbilane synthase)
- Itm2b (integral membrane protein 2B)
- mt-Atp6 (ATP synthase 6, mitochondrial)
- mt-Nd6 (NADH dehydrogenase 6, mitochondrial)
- Ranbp2 (RAN binding protein 2)
- Slc6a3 (solute carrier family 6 (neurotransmitter transporter, dopamine), member 3)
- Spast (spastin)
- Sptbn2 (spectrin beta, non-erythrocytic 2)
- Tor1a (torsin family 1, member A (torsin A))
- Usp9x (ubiquitin specific peptidase 9, X chromosome)
- Wasf1 (WASP family, member 1)

Further genes annotated to more specific terms (282):
1600014C10Rik, 4930550C14Rik, Abca2, Adgrv1, Afg3l2, Agtr1a, Ahdc1, Alx4, Amer1, Ampd2, Ankfy1, Ano10, Apoa1, Apob, Aptx, Atad3a, Atcay, Atg4d, Atg5, Atg7, Atm, Atn1, Atp13a2, Atp1a2, Atp1b2,
Atp2b3, Atp5f1b, Atp8a2, Atxn1, Atxn10, Atxn2, Atxn3, Atxn7, Bak1, Bax, Bean1, Becn1, Bik, Braf, Brat1, Brf1, Brsk2, Ca8, Cacna1a, Cacna1g, Cacnb4, Camta2, Caprin1, Ccdc88c, Cdh1,
Cep104, Cep290, Cers1, Chd8, Chp1, Cit, Clcn7, Cln6, Cntn4, Coa7, Coq4, Coq8a, Ctnnb1, Ctsa, Cul4b, Cwf19l1, Cyp7b1, Dab1, Dars2, Dnajc19, Dnajc3, Dnmt1, Dock7, Dync1h1, Dysf,
Eef2, Eif2a, Elovl4, Elovl5, Ep300, Ercc4, Exosc5, Exosc8, Fa2h, Fat1, Fat2, Fgf14, Fitm2, Fmr1, Frmd4a, Frmd5, Fxn, Gabra4, Galc, Gba2, Gch1, Gdap2, Gjc2, Gm25541, Grid2,
Grm1, Hace1, Hars1, Hdac4, Hibch, Hlcs, Hmox1, Hpdl, Hspa5, Hspa8, Hyou1, Ifng, Ift140, Il2, Il6, Itpr1, Kcna3, Kcnc1, Kcnd3, Kcnma1, Kcnn2, Kcnq2, Kcnt1, Kcnv2, Kdm5b,
Kif1c, Kif26b, Kif7, Kmt2a, Kmt2b, Kmt5b, Kpna4, L2hgdh, Letm1, Lrch2, Man2b1, Mapk8ip3, Mars2, Mboat7, Mecp2, Mks1, Mme, Mre11a, Msh6, Msto1, mt-Co3, mt-Cytb, mt-Nd1, mt-Th, Mtcl1,
Mtpap, Mttp, Myt1l, Naglu, Naxd, Ndufv1, Nexmif, Nhsl2, Nid1, Nkx6-2, Nlrp3, Nop56, Npc1, Nptx1, Nqo1, Nubpl, Nus1, Opa1, P4hb, Palb2, Pax6, Pcna, Pde1b, Pdia3, Pdyn,
Pex10, Pex6, Phf8, Phka1, Piezo2, Pik3r5, Pitrm1, Pla2g6, Pld3, Pmm2, Pmpca, Pmpcb, Pnkp, Pnpla6, Polg, Polr3b, Ppp2r2b, Prdm16, Prdx3, Prx, Pum1, Pura, Pus7, Rab24, Rab3a,
Rfc1, Rfx3, Rnf216, Rnu12, Rpgrip1l, Rpl27a, Rtl9, Rtn4ip1, Rubcn, Ryr1, S100b, Sacs, Samd9l, Sart3, Satb2, Scn2a, Scn4a, Sel1l, Sema4d, Sema6b, Septin11, Setx, Shank3, Sil1, Skor2,
Slc13a3, Slc18a2, Slc1a3, Slc25a46, Slc2a1, Slc52a3, Slc6a1, Slc9a1, Smyd3, Snx14, Sod1, Spen, Spg21, Sptan1, Stub1, Stxbp1, Surf1, Syne2, Syt14, Tango2, Tbc1d24, Tbp, Tcf20, Tdp1, Tdp2,
Tenm4, Tgfbr1, Tgm6, Th, Thap11, Thg1l, Tmem240, Tmem67, Tpp1, Trpc3, Trpv4, Ttpa, Tuba4a, Tubb3, Tubb4a, Twnk, Uba5, Unc13a, Vamp1, Vldlr, Vps13d, Vps39, Vps41, Vwa3b, Wdr19,
Wdr45, Wdr81, Wwox, Xrcc1, Zbtb18, Zfhx3, Zfp236
